Organism: Arabidopsis thaliana
Source: Gene Ontology annotations
Aspect: molecular function
Further genes annotated only to more specific terms: 919
Evidence codes: IBA biological aspect of ancestor; IDA direct assay; IEA electronic annotation; IMP mutant phenotype; ISS sequence or structural similarity

Genes annotated directly (15):
- CCMH (cytochrome c biogenesis protein family): enables, IDA PMID:16236729; IBA
- GRXC2 (Glutaredoxin family protein): enables, IDA PMID:38394181
- GulLO1 (D-arabinono-1,4-lactone oxidase family protein): enables, IBA; IEA
- BAN (NAD(P)-binding Rossmann-fold superfamily protein): enables, ISS PMID:9076994
- ATERDJ3A (DNAJ heat shock N-terminal domain-containing protein): enables, IDA PMID:18980646
- AT3G60370 (FKBP-like peptidyl-prolyl cis-trans isomerase family protein): enables, IDA PMID:16894144
- GRXC1 (Thioredoxin superfamily protein): enables, IDA PMID:38394181
- TH9 (thioredoxin H-type 9): enables, IDA PMID:32810779
- IRX12 (Laccase/Diphenol oxidase family protein): enables, IMP PMID:21447792; IEA; IBA
- GulLO4 (D-arabinono-1,4-lactone oxidase family protein): enables, IBA; IEA
- AT1G77370 (Glutaredoxin family protein): enables, IDA PMID:38394181
- LAC17 (laccase 17): enables, IMP PMID:21447792; IEA; IBA
- NDC1 (NAD(P)H dehydrogenase C1): enables, IDA PMID:21844348; IEA
- AT5G20500 (Glutaredoxin family protein): enables, IDA PMID:38394181
- ACYB-2 (Cytochrome b561/ferric reductase transmembrane protein family): enables, IDA PMID:22526465; IEA; IBA

Genes annotated directly: enables, IEA (334):
AT3G46480, sks9, HAOX2, RBOH F, AT5G37980, PDS3, LigB, AER, AT5G22140, ATCAD4, ARD1, ChlAKR, AT5G62420, AT2G21260, AT1G18270, GOX1, AT1G26400, PRR1, AT5G58800, FAD3, AT4G34540, RFNR1, mtLPD2, MDAR6, AT3G03080,
AT1G26380, ALDH10A8, AT5G38000, FTM1, FRO2, AT4G20860, AT5G61830, MDAR4, MDH, AT4G39230, AT1G57770, ALDH2B4, AT1G60680, petB, PRXQ, PRXIIF, c-NAD-MDH1, AT4G11230, AT5G06060, AT1G15140, GER1, AT2G29340, AT2G30670, AT1G30740, AT5G16230,
ARD4, LOX4, 2-Cys Prx B, ALDH2B7, CRTISO, AT3G11630, AT2G30830, AT2G04137, AT4G25090, SAG13, AT3G45810, AT1G07440, AT3G21360, AO4, AT5G43440, MT-CYB, AT1G64710, AT3G19010, c-NAD-MDH2, AT2G29150, PRR2, LOX2, AT4G17260, AT1G59950, SDH2-3,
AT1G30760, AT5G59530, AT4G13010, AT1G16350, AT3G15090, AT1G34575, AT3G09580, AT3G59710, SDH1-2, AT3G45770, AT1G22430, FRO1, AT3G02630, AT3G02620, AT3G23530, RBOHA, GLYR1, PMDH1, MEE23, mMDH1, AT5G37940, SDH2-2, ALDH12A1, AT5G16960, RNR2A,
AT3G58610, FRO3, AT5G44380, AT5G58330, AT3G46490, AT5G63620, AKR4C11, ELI3-1, CAD2, AO1, AT1G07040, GOX2, 2A6, AT1G51720, AIM1, SSI2, AT3G59845, AAO3, LTO1, AT1G35190, AT5G52810, AT2G07727, AT1G06620, AT5G43450, HOT5,
PER1, AT5G44360, SOX, AT5G16980, CYP72A14, AT5G59540, GDH1, PAO1, AT5G51030, ARD3, AT2G34810, CAD5, MDHAR, ATARD2, EDA9, AT1G01980, AT4G02580, GDH3, AT1G60740, AT5G42250, AT3G44190, GLU2, AT5G02240, AT5G44390, EMB2421,
NTRB, AT3G23510, RBOHB, ALDH3H1, ALDH11A3, AT1G27030, CYP72A10, MDAR1, FRO8, NTRC, PCB2, LPD1, AT3G28760, BETA-OHASE 2, AKR4C10, AO, RFNR2, GLT1, AT1G06640, AT2G21550, AT1G79470, AT1G26420, AT1G06650, AT2G29300, AT1G30710,
EMB1467, GOX3, AT1G26390, AT5G44440, GDH2, AT1G19230, CAD3, SLD2, AKR4C8, AT3G46500, TPX2, AT4G33670, NYC1, AT4G16770, cox2, SDH1-1, PHS1, AT2G25450, AT5G61510, CAD6, SIR, mMDH2, AT5G01670, AT2G29370, AT2G29320,
FMO1, P5CS1, ATR1, AT1G30700, AT5G16240, LOX6, AT3G19000, ALDH7B4, AK-HSDH I, AT5G60010, AT5G20080, petD, ATR2, AT5G44410, TSO2, PMDH2, AAO2, AT4G27270, AT1G30730, AT1G65990, sks3, FRO5, PAO3, AT1G19540, AT1G02020,
AT1G75300, AT1G27020, AT4G22110, AT5G17000, AT2G29310, sks17, OPR3, AT1G32780, FRO4, CYP72A15, CYB-1, ELI3-2, ALDH10A9, GER2, ALDH22A1, LOX3, AK-HSDH II, AT5G44400, RNR2B, SDH2-1, AT2G29260, AT4G20830, TRI, CAD9, GR1,
FRO6, c-NAD-MDH3, HAOX1, AT3G61400, AT5G51970, LOX5, ATB2, FRO7, ALPHA DOX2, AT5G16990, SLD1, NTRA, NQR, AT1G59960, ALDH2C4, AT5G49555, AT4G20930, RBOHD, AT2G37660, ALDH6B2, AT1G75280, FNR1, NIA2, AT1G06690, sks18,
TPX1, FQR1, PAO4, AT2G29290, PLR1, AT4G20800, AT1G07450, AT1G04350, NIA1, AT1G30720, AT3G52960, AT5G24760, ADH1, GR, AT1G26410, ALDH3F1, HCAR, CYP72A13, AT2G29170, DOX1, AT1G03400, AT2G30840, GLDH, LOX1, AT4G21580,
AT4G37500, ALDH5F1, AT5G38900, CAD1, AT4G20840, AT1G60750, AT2G24580, PAO2, ATMDAR2, AT4G20820, BETA-OHASE 1, sks16, CRD1, FAD2, ZWI, PAO5, AT3G19480, AT1G75290, AT3G02610, AT2G29360, ZDS, CYP72A11, AT1G04380, mtLPD1, FNR2,
AT2G21250, MFP2, GLU1, AT3G04390, AT1G22440, ALDH3I1, RHD2, AT4G16155, AT1G11770

Genes annotated directly: enables, IBA (102):
- ACD1-LIKE (ACD1-like protein)
- AT1G02190 (Fatty acid hydroxylase superfamily)
- AT1G03990 (Long-chain fatty alcohol dehydrogenase family protein)
- AT1G65560 (Zinc-binding dehydrogenase family protein)
- AT2G07783 (miscRNA)
- AT2G21860 (violaxanthin de-epoxidase-like protein)
- AT2G30890 (Cytochrome b561/ferric reductase transmembrane protein family)
- AT2G37700 (Fatty acid hydroxylase superfamily)
- AT3G24200
- AT3G26760 (NAD(P)-binding Rossmann-fold superfamily protein)
- AT3G26770 (NAD(P)-binding Rossmann-fold superfamily protein)
- AT3G58180 (ARM repeat superfamily protein)
- AT4G03140 (NAD(P)-binding Rossmann-fold superfamily protein)
- AT4G12900 (Gamma interferon responsive lysosomal thiol (GILT) reductase family protein)
- AT4G18260 (Cytochrome b561/ferric reductase transmembrane protein family)
- AT4G19380 (Long-chain fatty alcohol dehydrogenase family protein)
- AT4G20760 (NAD(P)-binding Rossmann-fold superfamily protein)
- AT4G28570 (Long-chain fatty alcohol dehydrogenase family protein)
- AT5G13430 (Ubiquinol-cytochrome C reductase iron-sulfur subunit)
- AT5G13440 (Ubiquinol-cytochrome C reductase iron-sulfur subunit)
- AT5G16010 (3-oxo-5-alpha-steroid 4-dehydrogenase family protein)
- AT5G64250 (Aldolase-type TIM barrel family protein)
- ATA1 (TAPETUM 1)
- ccmFN1 (cytochrome c biogenesis FN1)
- CCMFN2
- CER1 (Fatty acid hydroxylase superfamily)
- CER3 (Fatty acid hydroxylase superfamily)
- CKX4 (cytokinin oxidase 4)
- CKX6 (cytokinin oxidase/dehydrogenase 6)
- CKX7 (cytokinin oxidase 7)
- CYP51G1 (CYTOCHROME P450 51G1)
- CYP710A1 (cytochrome P450, family 710, subfamily A, polypeptide 1)
- CYP710A2 (cytochrome P450, family 710, subfamily A, polypeptide 2)
- CYP710A3 (cytochrome P450, family 710, subfamily A, polypeptide 3)
- CYP710A4 (cytochrome P450, family 710, subfamily A, polypeptide 4)
- CYP71A12 (cytochrome P450 family 71 polypeptide)
- CYP71A13 (cytochrome P450 family 71 polypeptide)
- CYP71A14 (cytochrome P450, family 71, subfamily A, polypeptide 14)
- CYP71A15 (cytochrome P450, family 71, subfamily A, polypeptide 15)
- CYP71A16 (cytochrome P450, family 71, subfamily A, polypeptide 16)
- CYP71A18 (cytochrome P450, family 71, subfamily A, polypeptide 18)
- CYP71A19 (cytochrome P450, family 71, subfamily A, polypeptide 19)
- CYP71A20 (cytochrome P450, family 71, subfamily A, polypeptide 20)
- CYP71A21 (cytochrome P450, family 71, subfamily A, polypeptide 21)
- CYP71A22 (cytochrome P450, family 71, subfamily A, polypeptide 22)
- CYP71A23 (cytochrome P450, family 71, subfamily A, polypeptide 23)
- CYP71A24 (cytochrome P450, family 71, subfamily A, polypeptide 24)
- CYP71A25 (cytochrome P450, family 71, subfamily A, polypeptide 25)
- CYP71A26 (cytochrome P450, family 71, subfamily A, polypeptide 26)
- CYP71A27 (cytochrome P450, family 71, subfamily A, polypeptide 27)
- CYP71A28 (cytochrome P450, family 71, subfamily A, polypeptide 28)
- CYP71B11 (cytochrome p450, family 71, subfamily B, polypeptide 11)
- CYP71B12 (cytochrome P450, family 71, subfamily B, polypeptide 12)
- CYP71B13 (cytochrome P450, family 71, subfamily B, polypeptide 13)
- CYP71B14 (cytochrome P450, family 71, subfamily B, polypeptide 14)
- CYP71B16 (cytochrome P450, family 71, subfamily B, polypeptide 16)
- CYP71B17 (cytochrome P450, family 71, subfamily B, polypeptide 17)
- CYP71B19 (cytochrome P450, family 71, subfamily B, polypeptide 19)
- CYP71B2 (cytochrome P450, family 71, subfamily B, polypeptide 2)
- CYP71B20 (cytochrome P450, family 71, subfamily B, polypeptide 20)
- CYP71B21 (cytochrome P450, family 71, subfamily B, polypeptide 21)
- CYP71B22 (cytochrome P450, family 71, subfamily B, polypeptide 22)
- CYP71B23 (cytochrome P450, family 71, subfamily B, polypeptide 23)
- CYP71B24 (cytochrome P450, family 71, subfamily B, polypeptide 24)
- CYP71B25 (cytochrome P450, family 71, subfamily B, polypeptide 25)
- CYP71B28 (cytochrome P450, family 71, subfamily B, polypeptide 28)
- CYP71B29 (cytochrome P450, family 71, subfamily B, polypeptide 29)
- CYP71B3 (cytochrome P450, family 71, subfamily B, polypeptide 3)
- CYP71B31 (cytochrome P450, family 71, subfamily B, polypeptide 31)
- CYP71B32 (cytochrome P450, family 71, subfamily B, polypeptide 32)
- CYP71B38 (cytochrome P450, family 71, subfamily B, polypeptide 38)
- CYP71B4 (cytochrome P450, family 71, subfamily B, polypeptide 4)
- CYP71B5 (cytochrome p450 71b5)
- CYP71B7 (cytochrome P450, family 71 subfamily B, polypeptide 7)
- CYP71B8 (cytochrome P450, family 71, subfamily B, polypeptide 8)
- CYP76C1 (cytochrome P450, family 76, subfamily C, polypeptide 1)
- CYP76C2 (cytochrome P450, family 76, subfamily C, polypeptide 2)
- CYP76C4 (cytochrome P450, family 76, subfamily C, polypeptide 4)
- CYP76C5 (cytochrome P450, family 76, subfamily C, polypeptide 5)
- CYP76C6 (cytochrome P450, family 76, subfamily C, polypeptide 6)
- CYP83A1 (cytochrome P450, family 83, subfamily A, polypeptide 1)
- CYP83B1 (cytochrome P450, family 83, subfamily B, polypeptide 1)
- CYP98A8 (cytochrome P450, family 98, subfamily A, polypeptide 8)
- DET2 (3-oxo-5-alpha-steroid 4-dehydrogenase family protein)
- GILT (Gamma interferon responsive lysosomal thiol (GILT) reductase family protein)
- GulLO2 (D-arabinono-1,4-lactone oxidase family protein)
- GulLO3 (D-arabinono-1,4-lactone oxidase family protein)
- GulLO5 (D-arabinono-1,4-lactone oxidase family protein)
- GulLO6 (D-arabinono-1,4-lactone oxidase family protein)
- HSD1 (hydroxysteroid dehydrogenase 1)
- HSD2 (hydroxysteroid dehydrogenase 2)
- HSD3 (hydroxysteroid dehydrogenase 3)
- HSD4 (hydroxysteroid dehydrogenase 4)
- HSD5 (hydroxysteroid dehydrogenase 5)
- HSD6 (hydroxysteroid dehydrogenase 6)
- HSD7 (hydroxysteroid dehydrogenase 7)
- LYC (lycopene cyclase)
- OSH1 (gamma interferon responsive lysosomal thiol (GILT) reductase family protein)
- PAD3 (Cytochrome P450 superfamily protein)
- PETC (photosynthetic electron transfer C)
- SDR2 (NAD(P)-binding Rossmann-fold superfamily protein)
- TIC55-II (translocon at the inner envelope membrane of chloroplasts 55-II)

Genes annotated directly: enables, IEA; ISS; IBA (6):
NDA1, NDA2, NDB1, NDB2, NDB3, NDB4

Genes annotated directly: enables, IEA; IBA (66):
SKU5, AT1G71170, LAC7, FAD6, AT4G39830, AT1G09400, CKX1, LDL2, LAC1, PPOX, LAC3, sks10, LAC8, NIR1, AT3G56460, SKS1, CKX2, HEMG2, sks8, sks13, AT1G17990, LAC11, sks5, LAC10, LDL3,
LAC2, AT3G15290, AT5G21100, SKS2, TT10, CKX3, LAC6, OPR2, AT1G14730, AT1G26100, SKS6, sks7, XDH2, sks15, AT5G21105, sks12, AT4G29120, sks11, LPR1, FAD8, XDH1, LPR2, AOR, CBR, LAC14,
LAC13, FLD, OPR1, AT1G18020, LDL1, LAC5, AT3G02280, sks14, AT1G71180, LAC12, FAD7, LAC16, CKX5, AT4G32360, AT5G01050, sks4

GO term: oxidoreductase activity
Catalysis of an oxidation-reduction (redox) reaction, a reversible chemical reaction in which the oxidation state of an atom or atoms within a molecule is altered. One substrate acts as a hydrogen or electron donor and becomes oxidized, while the other acts as hydrogen or electron acceptor and becomes reduced.
Identifier: GO:0016491
Synonyms: redox activity
Parent terms: is a catalytic activity
Child terms with annotated genes: monooxygenase activity (341); steroid dehydrogenase activity (8); oxidoreductase activity, acting on CH-OH group of donors (237); oxidoreductase activity, acting on the CH-CH group of donors (78); oxidoreductase activity, acting on the CH-NH2 group of donors (26); oxidoreductase activity, acting on the CH-NH group of donors (31); oxidoreductase activity, acting on NAD(P)H (96); oxidoreductase activity, acting on other nitrogenous compounds as donors (6); oxidoreductase activity, acting on a sulfur group of donors (99); oxidoreductase activity, acting on a heme group of donors (10); oxidoreductase activity, acting on diphenols and related substances as donors (41); oxidoreductase activity, acting on peroxide as acceptor (132); oxidoreductase activity, acting on single donors with incorporation of molecular oxygen (37); oxidoreductase activity, acting on paired donors, with incorporation or reduction of molecular oxygen (472); oxidoreductase activity, acting on superoxide radicals as acceptor (10); oxidoreductase activity, acting on metal ions (21); oxidoreductase activity, acting on CH or CH2 groups (14); oxidoreductase activity, acting on iron-sulfur proteins as donors (11); oxidoreductase activity, acting on the aldehyde or oxo group of donors (60); oxidoreductase activity, acting on phosphorus or arsenic in donors (2); dioxygenase activity (155); oxidoreductase activity, reducing C-O-C group as acceptor (5); transmembrane monodehydroascorbate reductase activity (1)
